Set: regulation of T cell proliferation
Species: Homo sapiens
Database: Harmonizome dataset GO Biological Process Annotations 2023
Description: Any process that modulates the frequency, rate or extent of T cell proliferation. (Gene Ontology, GO_0042129)
Link: http://amigo.geneontology.org/amigo/term/GO_0042129
Set type: biological process
Association: gene-biological process associations from curated gene annotations
Measurement: association by literature curation

Genes (78):
AIF1, ANXA1, ARG1, CCDC88B, CCL19, CCL5, CD1D, CD209, CD274, CD276, CD28, CD3E, CD40LG, CD46, CD6, CD70, CD80, CD86, CEBPB, CLC, CLECL1, CR1, DLG5, FOXP3, GLMN,
GPNMB, HLA-DMB, HLA-DPA1, HLA-DRB1, HLA-G, IDO1, IL10, IL12B, IL15, IL1B, IL21, IL23A, IL23R, IL4, IL4I1, IL6, IL6ST, JAK2, LEP, LGALS3, LILRB1, LILRB2, LILRB4, MYDGF, NCK1,
NCK2, NCKAP1L, PDCD1LG2, PLA2G2A, PLA2G2D, PLA2G2E, PLA2G2F, PLA2G5, PNP, PTPRC, RIPK3, SDC4, SFTPD, SLC7A1, SPN, TFRC, TNFRSF13C, TNFRSF1B, TNFRSF21, TNFSF18, TNFSF8, TNFSF9, TYK2, VCAM1, VSIG4,
VTCN1, ZP3, ZP4
